Organism: Homo sapiens
Source: miEAA, NPInter mature

microRNAs (58):
- hsa-miR-1224-3p
- hsa-miR-1260a
- hsa-miR-1260b
- hsa-miR-1286
- hsa-miR-1297
- hsa-miR-1306-3p
- hsa-miR-141-3p
- hsa-miR-144-3p
- hsa-miR-147b-3p
- hsa-miR-148a-3p
- hsa-miR-148b-3p
- hsa-miR-152-3p
- hsa-miR-1909-3p
- hsa-miR-1915-3p
- hsa-miR-193b-3p
- hsa-miR-200a-3p
- hsa-miR-202-3p
- hsa-miR-203a-3p
- hsa-miR-2116-3p
- hsa-miR-24-2-5p
- hsa-miR-26a-2-3p
- hsa-miR-26b-3p
- hsa-miR-299-3p
- hsa-miR-3065-3p
- hsa-miR-3074-3p
- hsa-miR-3123
- hsa-miR-3153
- hsa-miR-3154
- hsa-miR-3157-5p
- hsa-miR-3179
- hsa-miR-342-3p
- hsa-miR-361-3p
- hsa-miR-378a-3p
- hsa-miR-412-3p
- hsa-miR-4256
- hsa-miR-4264
- hsa-miR-4292
- hsa-miR-4458
- hsa-miR-4465
- hsa-miR-4500
- hsa-miR-455-3p
- hsa-miR-484
- hsa-miR-486-3p
- hsa-miR-510-5p
- hsa-miR-532-3p
- hsa-miR-544b
- hsa-miR-608
- hsa-miR-615-3p
- hsa-miR-625-3p
- hsa-miR-629-3p
- hsa-miR-662
- hsa-miR-671-3p
- hsa-miR-744-3p
- hsa-miR-767-3p
- hsa-miR-770-5p
- hsa-miR-802
- hsa-miR-888-3p
- hsa-miR-98-5p

microRNA set: FBXL19
